Organism: Mus musculus
Source: Alliance of Genome Resources curated wild-type expression
Aspect: anatomical structure

Genes expressed here (2):
- Lamb1 (laminin B1): (TS28, immunohistochemistry) PMID:7898049
- Lamb3 (laminin, beta 3): (TS28, immunohistochemistry) PMID:7898049

Structure: bronchus basement membrane
Identifier: EMAPA:37809
Parent terms: part of bronchus connective tissue
